Common lymphoid progenitor cell, Undefined
Mus musculus, CellMarker 2.0

Cell Ontology: CL:0000051
Tissue: Undefined
Condition: normal

Marker genes (5):
- Cd93 (CD93 antigen): company (PMID )
- Flt3 (FMS-like tyrosine kinase 3): reported as CD135; company (PMID )
- Il7r (interleukin 7 receptor): reported as CD127; company (PMID )
- Kit (Kit proto-oncogene receptor tyrosine kinase): reported as CD117; company (PMID )
- Ly6a (lymphocyte antigen 6 family member A): reported as Sca-1; company (PMID )
